LMX1A (LIM homeobox transcription factor 1 alpha)
Homo sapiens, ChEA3 tissue library, adipose

Content: genes co-expressed with the factor in samples of this tissue

Co-expressed genes (300):
NDRG2, NMNAT3, RAI2, MAOB, ACSM5, ALDH2, WNT11, PLAAT3, NINJ2, C1orf115, FBXW4, SSPN, GPC3, HOXA10, POU2AF3, SH3BP5, AKTIP, ZNF22, ITM2A, TMEM254, ATP6V0E2, MED4, GNAL, NT5DC1, FAM178B,
DHRS12, ST6GALNAC6, TSPAN15, MT-CO1, RP11-903H12.5, PGCKA1, RNF130, FHL1, ERMAP, RNASE4, EPHX2, RP11-96C23.11, PYGL, GPR146, FAM120AOS, KCNJ8, CBY1, DMTN, TMEM37, AC090958.5, PCOLCE2, FN3KRP, FXYD6, FBXO27, CRYAB,
S100B, ASPNAT, KAZN, CALB2, SLC66A3, ORMDL3, ST3GAL6, QDPR, IK, GDF10, KCNIP2, IDNK, TNNI3K, ADIRF, EIF4E3, ECM2, SNN, KCNE5, FAM241B, POLR3GL, HOXB3, GNAI1, C1QTNF9, CKS1B, MBD2,
ITGB1BP1, ANKRD40, METTL5, GALNT8, MT-CYB, TMEM132C, RRAGD, MT-CO3, CALM1, ST13, SLC29A1, PPP1R1A, MT-ND2, ZNF541, CBX7, CAT, DHFR, TMEM50B, EPB41L4B, GLYAT, TUBA8, GKAP1, SLC24A3, ANO1, BHMT2,
IRX6, ANAPC16, C1QTNF7, MAP2K1, AIFM2, MYLIP, VTI1B, IDS, CD34, VEGFB, MT-ND4, CAB39L, GABARAPL1, ABCB4, MAN2A2, AAMDC, GALNT16, ACSS3, PAIP2, CD40, LYRM9, MAL2, GRTP1, PMP22, MARK1,
DIS3L, ANOS1, TPRG1, ENSA, PCED1B, MYO1H, NPY5R, FOXO4, UBE2L5, MYOC, KCNU1, CLEC2L, CPNE2, NIPSNAP3B, RBP4, CLIC2, PGM5, ACAT1, PCBP1, HMGN2P15, CHMP4A, OR7E13P, COBL, ECRG4, TNFSF12,
FAXDC2, M1AP, CTNNBIP1, WWOX, NSMCE4A, GYG2, BTBD6, HCAR2, UPF3A, MYOM1, ALAD, TRARG1, FAM204A, C22orf39, ESYT1, TMEM139, MSH5-SAPCD1, KHDRBS3, OXCT1, SETD3, DCAF12L2, MGLL, AF186192.5, SLC2A8, MAS1L,
SLC19A3, IFNAR2, DUSP22, ICAM2, MT-ND1, LMO2, ANXA7, HSD17B13, SLC17A7, HSPB7, TMEM220, DDHD2, CCM2L, RP11-6L6.2, CXXC4, OLFML1, HLF, SEC16B, MATN2, OSGIN2, TNFSF10, FAH, RP1-302G2.5, PPIAP14, MKKS,
PJA1, EPB41L1, MAPT, TRDC, LINC02881, MTIF3, MGST2, MARCHF2, ADHFE1, HAUS4, INPP5K, PINK1, BEND7, UBA2, CHMP3, ESR1, ITFG2, MT-ATP6, XPA, TPPP, SNX10, RGS5, SBDS, RAB40B, EMCN,
HMGB1, IQSEC3, HPSE2, PGR, PRKCD, TK2, MYZAP, CCDC146, MTURN, DDX19B, ZNF706, VAMP3, ALDH5A1, RARRES2, REEP5, TMEM221, FAM228A, EHHADH, RHOXF1, CELF6, BCL2L2, CDK3, STAT5B, CDNF, CRY2,
SMDT1, NOVA1, RAB6B, MCAM, POU2AF2, HMGCLL1, AC097374.2, MAOA, RP11-108M9.5, PPP1R36, VPS29, PRELP, DAPK2, HNMT, IFNGR2, RGS22, MMRN2, JAM2, PALMD, NSFL1C, AMZ2, HSPB2, TSR2, CPO, LGALS3,
VWA5A, TTPA, MYCT1, NPY1R, BMS1P3, SOWAHA, SAP18, EMP2, GABARAP, LGALS8, ADRA2A, ABHD14B, TMEM109, ADCY6, SPAAR, PNPLA4, GIMAP1, PHKA2, HMCES, NIPSNAP2, TIE1, ACYP2, RP11-693N9.2, CIB2, DTNBP1
